catalase activity
Macaca mulatta, Gene Ontology annotations

Catalysis of the reaction: 2 H2O2 = O2 + 2 H2O.

Identifier: GO:0004096
Synonyms: catalase reaction
Parent terms: is a peroxidase activity
Aspect: molecular function
Evidence codes: IBA biological aspect of ancestor; IEA electronic annotation

Genes annotated directly (2):
- GPX7 (glutathione peroxidase 7): enables, IEA
- CAT (catalase): enables, IEA; IBA
